Set: chondrocalcinosis
Species: Homo sapiens
Database: Harmonizome dataset HPO Gene-Disease Associations
Description: An arthritis that has_material_basis_in the accumulation of salt crystals located_in joint. (Human Disease Ontology, DOID_1156)
Link: http://compbio.charite.de/hpoweb/showterm?id=HP:0000934
Set type: phenotype
Association: gene-phenotype associations by mapping disease genes to disease phenotypes
Measurement: association by data aggregation

Genes (27):
- ALPL (alkaline phosphatase, biomineralization associated)
- FGF23 (fibroblast growth factor 23)
- ATP7B (ATPase copper transporting beta)
- NOTCH3 (notch receptor 3)
- ATP7A (ATPase copper transporting alpha)
- HGD (homogentisate 1,2-dioxygenase)
- PDGFRB (platelet derived growth factor receptor beta)
- LBR (lamin B receptor)
- CCN2 (cellular communication network factor 2)
- ANKH (ANKH inorganic pyrophosphate transport regulator)
- HLA-DRB1 (major histocompatibility complex, class II, DR beta 1)
- ABCC6 (ATP binding cassette subfamily C member 6)
- KIAA0319L (KIAA0319 like)
- EXT2 (exostosin glycosyltransferase 2)
- SLC12A1 (solute carrier family 12 member 1)
- GNA11 (G protein subunit alpha 11)
- MGP (matrix Gla protein)
- ZMPSTE24 (zinc metallopeptidase STE24)
- IRF5 (interferon regulatory factor 5)
- WRN (WRN RecQ like helicase)
- SLC12A3 (solute carrier family 12 member 3)
- PTPN11 (protein tyrosine phosphatase non-receptor type 11)
- KCNJ1 (potassium inwardly rectifying channel subfamily J member 1)
- CAV1 (caveolin 1)
- CCR6 (C-C motif chemokine receptor 6)
- EXT1 (exostosin glycosyltransferase 1)
- AP2S1 (adaptor related protein complex 2 subunit sigma 1)
